# Lymphoma large-cell anaplastic

Organism: Homo sapiens
Source: miEAA, MNDR precursor

microRNAs (420):
hsa-let-7b hsa-let-7c hsa-let-7d hsa-let-7e hsa-let-7g hsa-let-7i hsa-mir-100 hsa-mir-101-1 hsa-mir-101-2 hsa-mir-106a hsa-mir-106b hsa-mir-107 hsa-mir-10a hsa-mir-10b hsa-mir-1179 hsa-mir-1180 hsa-mir-1181 hsa-mir-1183 hsa-mir-1202 hsa-mir-1207 hsa-mir-122 hsa-mir-1224 hsa-mir-1227 hsa-mir-1228 hsa-mir-1229
hsa-mir-1231 hsa-mir-1234 hsa-mir-1236 hsa-mir-1245a hsa-mir-1245b hsa-mir-1246 hsa-mir-1247 hsa-mir-1249 hsa-mir-1256 hsa-mir-1258 hsa-mir-125a hsa-mir-126 hsa-mir-1260a hsa-mir-1266 hsa-mir-127 hsa-mir-1271 hsa-mir-1273c hsa-mir-1275 hsa-mir-1286 hsa-mir-1287 hsa-mir-1290 hsa-mir-1293 hsa-mir-1296 hsa-mir-1297 hsa-mir-1299
hsa-mir-1301 hsa-mir-1303 hsa-mir-1305 hsa-mir-130a hsa-mir-130b hsa-mir-132 hsa-mir-1322 hsa-mir-1323 hsa-mir-134 hsa-mir-135b hsa-mir-136 hsa-mir-137 hsa-mir-139 hsa-mir-140 hsa-mir-141 hsa-mir-142 hsa-mir-143 hsa-mir-144 hsa-mir-145 hsa-mir-1469 hsa-mir-146a hsa-mir-146b hsa-mir-1471 hsa-mir-147a hsa-mir-147b
hsa-mir-148a hsa-mir-148b hsa-mir-149 hsa-mir-150 hsa-mir-151a hsa-mir-151b hsa-mir-152 hsa-mir-154 hsa-mir-155 hsa-mir-15a hsa-mir-15b hsa-mir-17 hsa-mir-181c hsa-mir-181d hsa-mir-182 hsa-mir-1827 hsa-mir-183 hsa-mir-184 hsa-mir-185 hsa-mir-186 hsa-mir-187 hsa-mir-188 hsa-mir-18a hsa-mir-18b hsa-mir-1909
hsa-mir-190a hsa-mir-190b hsa-mir-191 hsa-mir-1915 hsa-mir-192 hsa-mir-193a hsa-mir-193b hsa-mir-195 hsa-mir-196b hsa-mir-197 hsa-mir-198 hsa-mir-199b hsa-mir-19a hsa-mir-19b-1 hsa-mir-19b-2 hsa-mir-200a hsa-mir-200b hsa-mir-200c hsa-mir-202 hsa-mir-204 hsa-mir-205 hsa-mir-206 hsa-mir-208a hsa-mir-208b hsa-mir-20a
hsa-mir-20b hsa-mir-21 hsa-mir-210 hsa-mir-211 hsa-mir-2110 hsa-mir-212 hsa-mir-214 hsa-mir-215 hsa-mir-216a hsa-mir-216b hsa-mir-217 hsa-mir-22 hsa-mir-221 hsa-mir-222 hsa-mir-223 hsa-mir-224 hsa-mir-2355 hsa-mir-23a hsa-mir-23b hsa-mir-25 hsa-mir-26b hsa-mir-27a hsa-mir-27b hsa-mir-28 hsa-mir-2861
hsa-mir-296 hsa-mir-297 hsa-mir-298 hsa-mir-299 hsa-mir-29a hsa-mir-29c hsa-mir-300 hsa-mir-301a hsa-mir-301b hsa-mir-302a hsa-mir-302b hsa-mir-302c hsa-mir-302d hsa-mir-302e hsa-mir-302f hsa-mir-30a hsa-mir-30b hsa-mir-30d hsa-mir-30e hsa-mir-31 hsa-mir-3148 hsa-mir-3151 hsa-mir-3163 hsa-mir-3186 hsa-mir-3196
hsa-mir-32 hsa-mir-320a hsa-mir-320e hsa-mir-323a hsa-mir-323b hsa-mir-324 hsa-mir-325 hsa-mir-326 hsa-mir-328 hsa-mir-330 hsa-mir-331 hsa-mir-335 hsa-mir-337 hsa-mir-338 hsa-mir-339 hsa-mir-33a hsa-mir-33b hsa-mir-340 hsa-mir-342 hsa-mir-345 hsa-mir-346 hsa-mir-34a hsa-mir-34b hsa-mir-34c hsa-mir-361
hsa-mir-362 hsa-mir-363 hsa-mir-365a hsa-mir-365b hsa-mir-367 hsa-mir-369 hsa-mir-370 hsa-mir-371a hsa-mir-372 hsa-mir-373 hsa-mir-374a hsa-mir-374b hsa-mir-375 hsa-mir-376b hsa-mir-376c hsa-mir-377 hsa-mir-378a hsa-mir-378b hsa-mir-378c hsa-mir-378e hsa-mir-378f hsa-mir-378g hsa-mir-378h hsa-mir-378i hsa-mir-379
hsa-mir-381 hsa-mir-382 hsa-mir-383 hsa-mir-384 hsa-mir-3940 hsa-mir-409 hsa-mir-410 hsa-mir-411 hsa-mir-421 hsa-mir-422a hsa-mir-423 hsa-mir-424 hsa-mir-425 hsa-mir-4257 hsa-mir-429 hsa-mir-4306 hsa-mir-431 hsa-mir-432 hsa-mir-433 hsa-mir-448 hsa-mir-449a hsa-mir-449b hsa-mir-449c hsa-mir-450b hsa-mir-451a
hsa-mir-451b hsa-mir-452 hsa-mir-454 hsa-mir-455 hsa-mir-483 hsa-mir-484 hsa-mir-485 hsa-mir-487a hsa-mir-487b hsa-mir-488 hsa-mir-489 hsa-mir-490 hsa-mir-491 hsa-mir-492 hsa-mir-493 hsa-mir-494 hsa-mir-495 hsa-mir-497 hsa-mir-498 hsa-mir-499a hsa-mir-499b hsa-mir-500a hsa-mir-500b hsa-mir-501 hsa-mir-502
hsa-mir-503 hsa-mir-504 hsa-mir-505 hsa-mir-506 hsa-mir-507 hsa-mir-508 hsa-mir-510 hsa-mir-511 hsa-mir-513b hsa-mir-513c hsa-mir-517a hsa-mir-517c hsa-mir-518b hsa-mir-518c hsa-mir-518e hsa-mir-518f hsa-mir-519b hsa-mir-519c hsa-mir-519d hsa-mir-519e hsa-mir-520a hsa-mir-520b hsa-mir-520c hsa-mir-520d hsa-mir-520e
hsa-mir-520f hsa-mir-520g hsa-mir-520h hsa-mir-522 hsa-mir-523 hsa-mir-524 hsa-mir-525 hsa-mir-526b hsa-mir-527 hsa-mir-532 hsa-mir-539 hsa-mir-542 hsa-mir-544a hsa-mir-544b hsa-mir-545 hsa-mir-548b hsa-mir-548c hsa-mir-551a hsa-mir-552 hsa-mir-557 hsa-mir-561 hsa-mir-564 hsa-mir-567 hsa-mir-569 hsa-mir-570
hsa-mir-571 hsa-mir-572 hsa-mir-574 hsa-mir-575 hsa-mir-577 hsa-mir-582 hsa-mir-583 hsa-mir-584 hsa-mir-589 hsa-mir-590 hsa-mir-591 hsa-mir-592 hsa-mir-593 hsa-mir-595 hsa-mir-596 hsa-mir-598 hsa-mir-599 hsa-mir-600 hsa-mir-601 hsa-mir-602 hsa-mir-603 hsa-mir-605 hsa-mir-608 hsa-mir-610 hsa-mir-611
hsa-mir-612 hsa-mir-614 hsa-mir-615 hsa-mir-616 hsa-mir-617 hsa-mir-619 hsa-mir-621 hsa-mir-622 hsa-mir-624 hsa-mir-625 hsa-mir-627 hsa-mir-628 hsa-mir-629 hsa-mir-630 hsa-mir-632 hsa-mir-633 hsa-mir-635 hsa-mir-636 hsa-mir-637 hsa-mir-638 hsa-mir-640 hsa-mir-641 hsa-mir-642a hsa-mir-642b hsa-mir-646
hsa-mir-647 hsa-mir-648 hsa-mir-650 hsa-mir-652 hsa-mir-654 hsa-mir-655 hsa-mir-657 hsa-mir-658 hsa-mir-659 hsa-mir-660 hsa-mir-661 hsa-mir-662 hsa-mir-663a hsa-mir-663b hsa-mir-668 hsa-mir-671 hsa-mir-675 hsa-mir-708 hsa-mir-711 hsa-mir-718 hsa-mir-744 hsa-mir-758 hsa-mir-760 hsa-mir-765 hsa-mir-766
hsa-mir-767 hsa-mir-769 hsa-mir-873 hsa-mir-874 hsa-mir-885 hsa-mir-922 hsa-mir-92a-1 hsa-mir-92a-2 hsa-mir-92b hsa-mir-93 hsa-mir-933 hsa-mir-935 hsa-mir-938 hsa-mir-942 hsa-mir-944 hsa-mir-95 hsa-mir-96 hsa-mir-98 hsa-mir-99a hsa-mir-99b
